Organism: Homo sapiens
Source: Enrichr library OMIM Expanded
Set type: genes associated with a disease
Resource: http://www.omim.org/downloads

Genes (93):
- ADCY1 (adenylate cyclase 1)
- ADCY2 (adenylate cyclase 2)
- ADCY5 (adenylate cyclase 5)
- ADORA2A (adenosine A2a receptor)
- ADRB2 (adrenoceptor beta 2)
- AHR (aryl hydrocarbon receptor)
- AIP (AHR interacting HSP90 co-chaperone)
- AKAP13 (A-kinase anchoring protein 13)
- ALOXE3 (arachidonate epidermal lipoxygenase 3)
- APC (APC regulator of Wnt signaling pathway)
- ARHGEF4 (Rho guanine nucleotide exchange factor 4)
- ARNT (aryl hydrocarbon receptor nuclear translocator)
- AXIN2 (axin 2)
- BUB1 (BUB1 mitotic checkpoint serine/threonine kinase)
- CAV1 (caveolin 1)
- CAV3 (caveolin 3)
- CCND1 (cyclin D1)
- CDK1 (cyclin dependent kinase 1)
- CDX2 (caudal type homeobox 2)
- CEBPA (CCAAT enhancer binding protein alpha)
- CGA (glycoprotein hormones, alpha polypeptide)
- CLDN1 (claudin 1)
- CREB1 (cAMP responsive element binding protein 1)
- CREBBP (CREB binding lysine acetyltransferase)
- CRHR1 (corticotropin releasing hormone receptor 1)
- CSNK2A1 (casein kinase 2 alpha 1)
- CSNK2A2 (casein kinase 2 alpha 2)
- CSTA (cystatin A)
- CTBP1 (C-terminal binding protein 1)
- CTNNB1 (catenin beta 1)
- CXCR2 (C-X-C motif chemokine receptor 2)
- CYP4F22 (cytochrome P450 family 4 subfamily F member 22)
- DRD1 (dopamine receptor D1)
- DRD2 (dopamine receptor D2)
- EGFR (epidermal growth factor receptor)
- EP300 (EP300 lysine acetyltransferase)
- FLG (filaggrin)
- FOS (Fos proto-oncogene, AP-1 transcription factor subunit)
- FUS (FUS DNA/RNA binding protein)
- GIPC1 (GIPC PDZ domain containing family member 1)
- GJB2 (gap junction protein beta 2)
- GNAI2 (G protein subunit alpha i2)
- GNAQ (G protein subunit alpha q)
- GNAS (GNAS complex locus)
- GTF2B (general transcription factor IIB)
- HDAC2 (histone deacetylase 2)
- HMGA2 (high mobility group AT-hook 2)
- HNF1A (HNF1 homeobox A)
- HNF1B (HNF1 homeobox B)
- HNF4A (hepatocyte nuclear factor 4 alpha)
- HSP90AA1 (heat shock protein 90 alpha family class A member 1)
- IGF1R (insulin like growth factor 1 receptor)
- IQGAP1 (IQ motif containing GTPase activating protein 1)
- JAK1 (Janus kinase 1)
- JAK2 (Janus kinase 2)
- KPNA2 (karyopherin subunit alpha 2)
- KRT1 (keratin 1)
- KRT10 (keratin 10)
- KRT2 (keratin 2)
- LHB (luteinizing hormone subunit beta)
- LHCGR (luteinizing hormone/choriogonadotropin receptor)
- LORICRIN (loricrin cornified envelope precursor protein)
- MEN1 (menin 1)
- NCOR2 (nuclear receptor corepressor 2)
- NFKB1 (nuclear factor kappa B subunit 1)
- NHERF1 (NHERF family PDZ scaffold protein 1)
- NIPAL4 (NIPA like domain containing 4)
- NR2F1 (nuclear receptor subfamily 2 group F member 1)
- OPRD1 (opioid receptor delta 1)
- PIK3R1 (phosphoinositide-3-kinase regulatory subunit 1)
- PLAG1 (PLAG1 zinc finger)
- POU2F1 (POU class 2 homeobox 1)
- PPARA (peroxisome proliferator activated receptor alpha)
- PPP2CA (protein phosphatase 2 catalytic subunit alpha)
- PRKACA (protein kinase cAMP-activated catalytic subunit alpha)
- PTGIR (prostaglandin I2 receptor)
- PTK2 (protein tyrosine kinase 2)
- PTPN13 (protein tyrosine phosphatase non-receptor type 13)
- PTPRK (protein tyrosine phosphatase receptor type K)
- PTPRU (protein tyrosine phosphatase receptor type U)
- RELA (RELA proto-oncogene, NF-kB subunit)
- RGS18 (regulator of G protein signaling 18)
- SMAD1 (SMAD family member 1)
- SNAP29 (synaptosome associated protein 29)
- ST14 (ST14 transmembrane serine protease matriptase)
- STAT3 (signal transducer and activator of transcription 3)
- STS (steroid sulfatase)
- TFAP2A (transcription factor AP-2 alpha)
- TGM1 (transglutaminase 1)
- THRA (thyroid hormone receptor alpha)
- TSHB (thyroid stimulating hormone subunit beta)
- TSHR (thyroid stimulating hormone receptor)
- VIPR1 (vasoactive intestinal peptide receptor 1)

Set: ichthyosis
